GeneRIF Biological Term Annotations
Organism: Homo sapiens
Source: Harmonizome
Statements describing functions of genes distilled from biomedical publications

niemann: NPC1, NPC2, PRKCA, PRKCB, PRKCE, SMPD1
ps6k1: ESR1, RPS6KB1
s138: BCL10, NFKB1
ullrich: COL6A1, COL6A2, COL6A3, SMG8, VWF
dicarboxylic: ABCD3, ACOT4, ACOT8, CRAT, SLC1A1
coronal: ACAN, EFNA4, FGFR3, MSX2, TCF12, TWIST1
sh1: MYO7A, SYK, TPM1
kinked: SLAMF6, SLC9A1, TAP1, ZNF593
bloodnerve: GDNF, ICAM1, ITGAM, RET
walleye: CDK3, CDK8
phf: MAPT, MTOR
midface: FREM1, MIR17HG
pfic: ABCB11, ABCB4, ATP8B1
cysteamine: BDNF, DNAJB2, TGM1, VNN1
naloxone: OPRM1, SLC6A4
  A morphinane alkaloid that has formula C19H21NO4. (Chemical Entities of Biological Interest Ontology, CHEBI_7459)
p21waf1p53: CDKN1A, TP53, TYMS
melt: BRAF, KNL1, KRAS, SLC26A4
desogestrel: PROS1, TFPI
p0033: EGFR, MMP8
myrip: MYO5A, MYRIP, RAB27A, RAB27B
  myosin VIIA and Rab interacting protein.  (NCBI Entrez Gene Database, 25924)
fullness: FTO, PYY
suggected: BAG3, MMP2
atrophies: FBXO32, MPZ, TGFB1, TRPV4, VIM
pf1: MORF4L1, SCN5A, SIN3B
tgfbetareceptor: BMP6, TGFB1, TGFBR1
phs: GLI3, REN, SLC46A1, TCF4
metopic: ASXL1, GLI3, KRAS, RUNX2
ectoenzyme: CD38, ENPP7, ENTPD1, VNN1
akap95: AKAP1, AKAP8, DROSHA, KMT2D, MCM2, MYCBP
p00032: CXCL8, MMP1
